ZNF707 (zinc finger protein 707)
Homo sapiens, ChEA3 tissue library, hematopoietic

Content: genes co-expressed with the factor in samples of this tissue

Co-expressed genes (300):
ZNF774, CTD-2521M24.4, HCAR1, TSPAN10, HES2, CHDH, ARPIN, GGT6, MOGAT3, NPFFR1, SCN3B, ZNF713, SSTR2, RP1L1, KCTD19, AC016712.1, DENND2A, GSDMB, MYO15A, RP11-307A17.2, WNT9B, LGI1, MOBP, PCDHB1, SLC29A4,
TMEM213, AC004076.7, GJC1, BNIP3P28, FBXO27, ZNF414, PDE4C, ZNF556, PLPP2, SLC60A2, NUGGC, CCDC24, HAMP, SACK1F, SLC51A, CA5A, GHR, FUT1, SLITRK2, KCNJ14, ANKS4B, RIMS2, CHST6, CFAP74, A1BG,
PLXDC1, C2orf92, SPIRE2, AKAP5, CH17-60O17.11, IGHVII-44-2D, SAMD5, PIGR, CIMIP5, ADAMTS4, PLA2G4D, SRCIN1, HMGB1P39, CAMK2B, MDS2, DACT3, CA6, GLB1L3, TYRO3, TIPE3, SCN1B, C3orf70, RP11-15G8.1, GTF2IRD1, ZNF969P,
INSYN1, PROSER3, BCAS4, SLC24A2, PYGM, TLCD2, MYH7B, TRUB2, ZNF382, SLC28A2, DNAL1, CCR4, DOCK8-AS1, CPT1C, CYP3A43, PRR27, RP11-58E21.1, FBXO48, OPRD1, RP11-286N22.8, ONECUT3, DRAXIN, FITM2, SPOCD1, RNF207,
TSLIG3C, ZNF843, KCNG4, TRIM73, PLA2G4C, PKD1L2, C6orf141, CNDP1, ARHGEF4, AC008914.1, POU2F3, TACC2, ANKS1B, RND1, SCO1, ZBTB8B, SYNPO2L, MARVELD3, COQ6, CATSPERG, SYT5, RFTN2, KCNK3, TRPM6, VSTM4,
ETFBKMT, LRMDA, ZNF793, MS4A10, SULT2A1, LRTM1, SEC14L6, TTYH1, OPA3, XDH, ZCWPW2, CTRC, ZNF626, CYP1A2, ADAMTS16, PATJ, RP11-762H8.2, GPR157, SHH, PGBD5, SLC47A1, CHST5, RBM22P2, PRKN, MYCBPAP,
ZNF483, RP11-347C12.3, CROCCP3, ANKS3, EPPIN, KLB, MAPK13, SLC14A2, TCF23, ASGR1, SLC13A4, ATP6V0D2, KCNMB1, FARP1, CFAP251, AL354828.1, MANSC1, CFAP221, CATSPER2, KSR2, RP11-266L9.1, P2RX5-TAX1BP3, ADGRG2, RP5-961K14.2, IFT22,
C1orf167, CATSPER2P1, FGF22, IYD, MAP1LC3C, AL354828.2, PSPN, EPHA10, SYP, FAM177A1, REXO1L1P, KCNJ6, RGS9, ZNF554, DMC1, MOCS3, LRRC74B, UPK1B, GPR83, MOCOS, LINC03042, FKBP14, GREB1, CSPG4P12, AP4S1,
C5AR2, DSG3, DMWD, AC073065.3, RP1-296G17.3, XKR4, PCDHA10, LINC02210, TMEM130, ADAM29, CEP43, ZNF714, CFAP54, KCNK6, FBXL8, MPLKIP, RP11-790L1.3, RP11-529J17.5, AC005042.1, AC006499.9, AC007322.5, AC008622.1, AC008641.1, AC011380.1, AC012363.1,
AC016734.1, AC018902.1, AC022210.1, AC026449.1, AC055866.1, AC069499.1, AC073130.2, AC091304.1, AC098784.1, AC104581.1, AC105009.1, AC126407.1, AL049872.1, AL138751.1, AL158839.1, AL356135.1, AP001888.1, CR759815.1, CR847794.1, CT476828.15, CT476828.7, CT476828.8, CTD-2031P19.4, GU182354.5, GU182358.3,
HCG19P, IGHD1-1, IGHD1-14, IGHD1-20, IGHD1-26, IGHD1-7, IGHD1OR15-1A, IGHD1OR15-1B, IGHD2-21, IGHD4-11, IGHD4-17, IGHD4-23, IGHD4-4, IGHD4OR15-4A, IGHD4OR15-4B, IGHD5-12, IGHD5-18, IGHD5-24, IGHD5-5, IGHD5OR15-5A, IGHD5OR15-5B, IGHD6-13, IGHD6-19, IGHD6-25, IGHD6-6,
IGHD7-27, IGHV1OR16-2, IGHVIII-22-2, KRT18P53, NMTRS-TGA3-1, RP1-66C13.2, RP11-145M9.2, RP11-157B13.10, RP11-23E10.5, RP11-324E6.8, RP11-395E19.5, RP11-432M8.4, RP11-435I10.6, RP11-467N20.8, RP11-552E4.4, RP6-166C19.17, RP6-166C19.18, RP6-166C19.20, RP6-166C19.23, RPL41P5, TRBD1, TRDD1, TRDD2, TRDD3, TSPY16P
